eps-8
Caenorhabditis elegans, WormEnrichr library PPI Hubs BioGRID 2018

Set type: interaction partners of the named gene

Genes (13):
abl-1 alp-1 eif-3.D ess-2 famh-161 gei-4 lin-2 lin-36 mig-5 pat-12 sorb-1 vps-24 zfp-3
